# PMC7940623-41467 2021 21725 MOESM11 ESM.xlsx-Extended Data Table 9 regulons-ATF5 Extended ATF5

Organism: Homo sapiens
Source: Enrichr library Rummagene transcription factors
Set type: gene sets mined from supplementary tables of open-access papers
Resource: https://rummagene.com/

Genes (20):
- AGBL3 (AGBL carboxypeptidase 3)
- AP5Z1 (adaptor related protein complex 5 subunit zeta 1)
- ARHGEF28 (Rho guanine nucleotide exchange factor 28)
- ATF5 (activating transcription factor 5)
- BTG1 (BTG anti-proliferation factor 1)
- E4F1 (E4F transcription factor 1)
- GNG7 (G protein subunit gamma 7)
- GTPBP1 (GTP binding protein 1)
- NRIP1 (nuclear receptor interacting protein 1)
- PLEKHG3 (pleckstrin homology and RhoGEF domain containing G3)
- PNPLA2 (patatin like domain 2, triacylglycerol lipase)
- POFUT1 (protein O-fucosyltransferase 1)
- PTBP1 (polypyrimidine tract binding protein 1)
- RALGPS2 (Ral GEF with PH domain and SH3 binding motif 2)
- REPS1 (RALBP1 associated Eps domain containing 1)
- SLC45A3 (solute carrier family 45 member 3)
- ZBTB21 (zinc finger and BTB domain containing 21)
- ZC3H6 (zinc finger CCCH-type containing 6)
- ZNF618 (zinc finger protein 618)
- ZNF687 (zinc finger protein 687)

Study: PMC7940623
